# ZNF708 (zinc finger protein 708)

Organism: Homo sapiens
Source: ChEA3 tissue library, muscle
Content: genes co-expressed with the factor in samples of this tissue

Co-expressed genes (300):
ZNF737 ZNF43 ZNF141 ZNF626 ZNF430 ZNF595 ZNF714 ZNF254 ZNF107 ZNF486 TRNT1 ZNF701 ZNF234 TRMT10B ZNF675 ZNF570 CENPC ZNF85 ZNF100 ZNF880 KRABD5 AMD1P4 TRAPPC2 ZNF195 SANBR
ZNF876P LCN15 ZNF208 ZNF681 PCDHB13 ZNF431 AL023875.1 PTPN7 RP5-1063M23.3 ZNF721 AC073333.1 ZNF93 HMGB1P39 GGNBP1 ZNF440 ZNF615 SCAF11 TAS2R4 ZNF138 HSPD1P11 MOGAT3 ATG10 RP11-583F2.1 ZNF791 ZNF674
AP006285.1 AP006285.2 ACOXL MYCBPAP NEK5 AL136097.1 COX6B2 ZNF283 AF111168.1 AC017081.1 AC017081.3 ZMYM6 PRAM1 ZNF483 ACKR2 XKR5 TYW5 ZNF253 SGK3 PCDHB11 CCDC66 ZNF320 IZUMO1 MS4A10 RPSAP36
ZNF682 CIBAR1P2 CRX SLC4A5 STMND1 DLEC1 ZNF429 AC111200.2 SEC14L6 ZNF557 ZNF8 BAZ2B CRLF3 ANKRD12 NPM1P8 RP11-570L14.1 AC109486.1 PFN1P2 NDE1P2 ZNF549 GPALPP1 RP11-526A4.1 ZNF157 RPL21P135 ESCO1
PDCD6IPP2 ZNF665 NLRP12 THAP6 ATRX TBC1D30 RP11-52B19.10 HAMP TERB1 KIN KCNG4 ZNF789 TMEM78 ZNF90P3 CEP57L1 ZFP42 AC010240.2 ANKRD62 KLK10 ZNF587 CEP295 NANOG SMG1P7 SLC60A1 VWA5B1
LY9 ANKS4B SPATA31C1 ZNF257 AP005901.1 C2orf92 AARD ZNF264 METTL6 BNIP3P37 USP49 AC105339.1 FFAR1 ECT2L ZNF616 ZNF726 ZNF506 NIPBL BCL2L15 MRPS17P1 MAP3K13 DDI2 CATSPERB LRRC74B SHPRH
ZNF382 ZNF624 ZNF225 PRLHR AGO3 CCDC27 LHFPL5 RP11-586D19.1 SMG1P6 ALOX12P2 ZFP82 PZP BPTF ZBTB37 UGT2B15 HMGB1P8 ZNF826P GTF2IP7 NOTO BDP1 ZMYM5 SPATA31A7 RP4-814D15.2 CTD-2010I16.1 CFAP221
ATP5PDP4 ADAM3A TSEN2 APC SH2D6 CASP16P RP11-299L17.1 MEFV ZNF136 ZNF808 ZC3H12B TMEM67 ZRANB3 ZNF713 C9orf85 RP11-347C12.1 ZNF891 RPL23AP58 PIGL AC156455.2 RP11-216N14.7 ANKRD30B ZNF548 RP11-767N6.2 RP11-1348G14.1
MORN3 BBIP1 BMS1P8 NPAT ZNF678 AFG2A KLRG1 GDAP2 ZNF70 CAP2P1 RP3-403A15.5 ATP1B1P1 ZNF529 GPR26 CLEC2D UGT1A1 ZNF765 RP11-294O2.1 RHBG CPLANE1 RP1-145M24.1 RP11-480I12.9 TPM4P1 RPL10AP1 RP11-275F13.3
EEF1B2P7 RPL13AP6 ERICH3 HYCC2 OR4F13P ZNF347 USP37 ZNF44 ATAD2B ZNF667 PHIP RP11-618N24.1 CFHR3 PMCHL1 AC019181.3 ZNF432 RSPH3 RPL5P4 CTD-2561J22.2 ZNF28 SLAMF6 USP34 ZNF321P HMGB1P14 CLEC7A
ZNF766 NPM1P29 RPS7P11 ZBTB8A ZNF326 RP4-682C21.2 LA16C-431H6.6 PTPN2 HSP90AB4P GAPVD1 RPL13AP3 NBPF2P AICDA ZNF605 TMEM170A GCC2 RPL23AP18 GUSBP2 LPAL2 FTH1P4 HSP90B2P GRAMD4P7 RPSAP21 ZNF578 ARID2
CFAP97D1 ZNF621 DDX25 CYP4A11 STRC AKR1D1 RPL10AP6 VTI1A KLRK1 SMG1P2 RPL4P6 BMS1P10 ADGRE4P CCDC186 CTD-2270N23.1 MBD5 ZNF543 SLC60A2 PRDX3P1 SERBP1P6 RPL23AP32 ZNF121 EEF1A1P30 ZBTB35 SYT15
